Anopheles cracens: curated Gene Ontology annotations
Source: UniProt-GOA
Evidence codes: IDA direct assay

IgE binding (molecular function, GO:0019863)
- Q7YT43 (D7r2 salivary protein): enables, IDA PMID:32099589
